microRNA set: GO0042384 cilium assembly
Species: Mus musculus
Database: miEAA, miRWalk GO mature

microRNAs (16):
mmu-let-7b-5p, mmu-miR-136-5p, mmu-miR-15a-5p, mmu-miR-181a-5p, mmu-miR-218-5p, mmu-miR-223-3p, mmu-miR-24-3p, mmu-miR-26a-5p, mmu-miR-297a-5p, mmu-miR-324-3p, mmu-miR-340-5p, mmu-miR-34b-5p, mmu-miR-362-5p, mmu-miR-425-5p, mmu-miR-495-3p, mmu-miR-9-5p
